NCI-H226 cell
Homo sapiens, Enrichr library Tissue Protein Expression from ProteomicsDB

Set type: proteins with high abundance in a cell line or tissue by mass spectrometry
Resource: https://www.proteomicsdb.org/

Genes (301):
ZNF69, SYNC, BSCL2, FNIP1, MYL12A, CGAS, MYL12B, ZDHHC17, PLPP2, NMBR, TTF1, AIM2, HEG1, TMEM244, HFE, SYCE1L, CD99L2, MED26, NFASC, CERKL, TLCD3A, NAALADL1, TESMIN, TAPT1, TMEM184B,
UGCG, SPATA31H1, BAZ2B, PDCD1LG2, KDM2B, SNX19, NDST4, PAX6, GNA14, FOXO6, TDRD12, FSTL4, DLGAP5, IRF9, MIIP, APOL3, SLC61A1, SIPA1L3, CDH24, KIF27, MYL10, RNF39, ANKRD52, PLEKHN1, TXNRD3,
INTS15, FER1L6-AS1, GABRP, ALLC, BMP7, APOBEC3D, ORMDL2, RPGRIP1L, CCDC81, PCDHA8, ANKS6, SNX30, ARID4A, BCAN, TMEM59, LINC01546, TNFRSF11A, CPA4, CLN3, PCYT1B, MAST2, ZFYVE27, TEX9, PNLIPRP1, SNX33,
CEP120, OSBP2, ZNF541, IGSF1, YIPF2, CMYA5, ADGRG4, FIGN, CPNE7, SIGLEC8, APOL5, SLC50A1, HSF2, FGFBP3, ATP8B1, FAM174A, SOWAHD, ABCC11, FAM184B, DRC10, IFIT2, NEK1, OSMR, CAPN13, IL31RA,
RBMXL2, PRKCH, VEZT, AQP6, CNTN6, BNIPL, CERS1, ZNF578, TLR1, ADAMTS9, MICA, PSG5, CNGB1, NANOS1, DLEC1, DDX11, DCSTAMP, CREBZF, ZNF208, CRIM1, ZNF653, TMCC2, SLC22A4, RELL1, ERI2,
HELZ, TSGA13, ZDHHC16, TNFRSF12A, KCNF1, APH1A, GPR179, NAA60, NPPB, POLR3K, TRIM14, HACD1, TLCD2, OTOP1, LTBP3, PHC2, SLITRK4, WWC2, FRMPD4, PDE11A, BICC1, ANGPTL1, KCTD16, SNRNP25, AKIP1,
LRP10, IFI27, HDC, RAB28, FIGNL2, SPPL2B, PARP16, GPR108, KLHL32, PEX5L, GTF2H5, DYRK3, ZNF688, KRT82, BRI3, TDRD3, DENND1B, MAMDC2, NR4A1, TMEM40, BBS4, LRRC8D, STXBP6, CUX2, CAMTA2,
KDM4A, EFCAB5, TRPC7, TIGD2, SVOP, DOCK8-AS1, DAPP1, DDIT4L, SLC45A3, CDK10, TSEN2, SPAG1, DYRK1A, COQ10A, PLXNA2, LHFPL2, LRRC27, SERINC3, KIF5A, CYP2W1, BET1L, NLRP13, IFT52, TEX13A, IDUA,
PCLO, CNIH3, ZNF404, POLD4, KCTD18, TTC29, PDE1C, SLC28A3, USP9Y, SLC15A3, CASZ1, NLRP6, CDKN1A, ATG2A, CYP2C19, ZNF324, GMEB1, KCNH7, NAV1, YIPF6, ANKRD20A4P, AMHR2, C10orf90, C21orf58, G2E3,
MGAT4B, TLK1, ONECUT1, SLFN12L, OTX1, NLRP10, PCDHGA3, MTLN, KSR1, AQP11, ARHGEF10L, SPA17, FAM9B, SLC9A7, PITX1, IKZF5, RAPGEF4, PPP2R3A, FTHL17, PTPRM, TUT4, WNT5B, SLC6A6, USP32, BEX4,
PIGA, FANCC, FAM218A, ARRDC3, DMC1, CSRNP3, ZNF26, SGMS1, FADS3, KIF17, NOS2, ANKRD30A, BTG3, CALHM4, VIT, AMFR, SLC22A5, ADGRG6, SMURF2, DEDD, MYT1, DZIP3, KL, BEST3, TMCO6,
ZSWIM6, TPRA1, MFSD12, DISC1, ZFP14, GAS6, CCDC159, RNF17, SULF1, KCNB1, CENPQ, PAPPA, FZD2, FILIP1, HOXC13, PRDM14, SUV39H1, RHOBTB3, GABARAPL1, ZNF778, CNTN5, TLCD4, SLC35A3, ZNF462, XKR3,
ZDHHC5
